Uterine_Wong05_18genes
Homo sapiens, GeneSigDB

TABLE II ? GENES PREVIOUSLY REPORTED AS MODIFIED IN CERVICAL CANCER AND IDENTIFIED IN THE CURRENT STUDY

Tissue: Uterine
Study organism: Human
Platform: affy_U133A
Source paper: PMID 16353136, Table21

Genes (18):
ALOX12 TYMS CDKN2A CDH3 MCM2 MCM5 MAL IL18 KRT7 IVL TFRC KRT13 KRT19 MET PLAT VEGFA KRT10 EFNA1
